AT3G58630 binding targets
Arabidopsis thaliana, Plant Cistrome DAP-seq (O'Malley et al. 2016)

Family: Trihelix
Product: sequence-specific DNA binding transcription factor
GEO sample: GSM1925671
Assay: DAP-seq on native, methylated leaf genomic DNA
Peaks: 616
Target rule: peak summit from 1,000 bp upstream to 200 bp downstream of the gene start

Genes with a peak near their start (209):
AT5G53440, AT1G13160, AT5G38650, AT1G56540, ZIP2, AT5G57070, SPHK1, AT1G02370, AT5G55670, AT1G13350, AT1G76630, AT2G07687, AT3G47830, AT4G18422, AT1G11740, CYP86C4, ORG1, HSD6, AT3G15450, AT3G15251, SHV3, AT2G01010, AT3G11470, AT1G67035, AT4G15640,
VAP27-1, AT4G21720, AT3G19690, AT3G49668, ISPF, TOP3A, AT5G02890, AT4G01240, COP13, AT4G21740, AT5G45745, AT1G19140, OBP1, AT1G14670, Lhca6, FCLY, MUR1, AT4G25550, HEXO3, NHX6, LHCB6, AT4G00305, AT3G22968, LPA66, AT2G42780,
AT5G21125, RBL1, AT5G55350, AT1G14600, AT5G51900, AT3G18870, SECE1, UKL4, BAS, AT1G55770, AT1G23030, WEE1, PP2-B11, LBD20, MAP70-2, AT1G03760, AT2G40420, PP2A, AT2G20670, AMK2, AT1G13550, CIB1, ABCG34, AT1G24095, AT4G33910,
GH9B6, TED7, AT3G45040, AT3G22970, AT3G15440, NF-YB11, cPT4, WRKY29, PHS1, AT4G11870, OPT4, AT1G31870, AT3G28430, AT1G63980, AT2G26120, AT5G07950, AT4G21780, AT2G21960, SKIP6, AT4G34950, AT5G45740, RABA2b, AT4G25330, AGL99, TRXF2,
CAK1AT, AT3G43583, AT5G61990, AT1G23201, AT4G19970, IDH-V, AT3G49350, AT-IE, AT4G16490, IKU2, CAT7, AT1G02965, PLL2, AT1G15590, AT3G19870, AT3G25855, AT2G27130, AT3G28330, TPS10, PHT4;3, IPT5, AT1G76700, AT2G01023, AT3G58630, AT3G11100,
AT1G77420, AT3G49744, AT2G41130, AT3G60897, RHB1A, AT1G15825, ROT3, TRXF1, AT1G28510, AT4G21770, PLL3, AT2G26030, AT5G60285, AT1G15830, MYC2, AT3G26470, AT3G02740, AT3G41761, AT1G10400, AT5G60290, bHLH39, OEP6, FIS1B, AT3G44950, AGP18,
AT1G73970, AT4G28005, AT1G63240, RABA1c, ACS10, AT5G10340, SPT, AT1G27690, AT3G48120, AT1G29640, AT1G76510, AT2G35945, AT3G41979, AT2G17442, AT5G54165, AT4G28010, AT5G26180, AT2G42920, AT1G30280, AT3G26490, AT5G07960, AT1G32290, AT5G03480, GulLO1, AT1G19680,
AT5G38520, AT4G24810, AT3G18880, AT3G15250, AT3G29644, AT4G15650, AT3G04890, AT4G39345, RUP2, AT4G03150, AT4G24840, AT1G34150, CLH1, CLPP6, AT5G57080, NRPB2, MIRO2, AT2G37120, AT3G25610, AT4G26542, CCC1, AT4G10740, AT3G45050, AT1G47670, RLP44,
AT4G34540, DDB2, IAA5, AT2G41120, AT3G56200, AT2G42990, AT2G02061, TRM21, AT5G03285
